AUC codon-amino acid adaptor activity
Drosophila melanogaster, Gene Ontology annotations

A triplet codon-amino acid adaptor activity that recognizes an AUC codon.

Identifier: GO:0033434
Synonyms: ATC codon-amino acid adaptor activity
Parent terms: is a triplet codon-amino acid adaptor activity
Aspect: molecular function
Evidence codes: ISM sequence model

Genes annotated directly (1):
- mt:tRNA:Ile-GAT (mitochondrial transfer RNA:Isoleucine-GAT): enables, ISM PMID:18957446
